PMC7468443-Data Sheet 10.xlsx-LPS 2H - Control 2h-Unnamed 6 IRF6
Homo sapiens, Enrichr library Rummagene transcription factors

Study: PMC7468443
Set type: gene sets mined from supplementary tables of open-access papers
Resource: https://rummagene.com/

Genes (21):
- CSF3 (colony stimulating factor 3)
- CCL18 (C-C motif chemokine ligand 18)
- STAT5A (signal transducer and activator of transcription 5A)
- IL1B (interleukin 1 beta)
- EDN1 (endothelin 1)
- CCL5 (C-C motif chemokine ligand 5)
- PPP3CC (protein phosphatase 3 catalytic subunit gamma)
- TNIP1 (TNFAIP3 interacting protein 1)
- CCL3 (C-C motif chemokine ligand 3)
- SOCS1 (suppressor of cytokine signaling 1)
- DHX58 (DExH-box helicase 58)
- IFNLR1 (interferon lambda receptor 1)
- RIGI (RNA sensor RIG-I)
- CCL3L1 (C-C motif chemokine ligand 3 like 1)
- IL27 (interleukin 27)
- TRAF1 (TNF receptor associated factor 1)
- CCL3L3 (C-C motif chemokine ligand 3 like 3)
- CFLAR (CASP8 and FADD like apoptosis regulator)
- TNFAIP3 (TNF alpha induced protein 3)
- TNF (tumor necrosis factor)
- MAP3K8 (mitogen-activated protein kinase kinase kinase 8)
